Organism: Homo sapiens
Source: DisGeNET, all sources
Class: Laboratory Procedure

Score 0.1 to 0.3 (610):
ABO, ACVR1B, ADD3, ADH4, JAG1, AHR, ALOX15, APOE, APOH, ARVCF, ATF3, ATM, RERE, ATP2A3, AUH, BAK1, BAX, BCL2, BCL2A1, BCL2L1, BRCA1, LDLRAD4, CA11, CAMK2G, RUNX2,
RUNX1, RUNX3, CCND3, CD247, CD28, CD86, TNFSF8, CDC25C, CDK6, CDKN2A, CD52, CEBPE, CHD1, CLC, CCR3, ACKR2, CNR2, COL1A1, CPA3, CPS1, CSF2, CSF3, CSF3R, CUX1, CYP8B1,
DAP, DNMT1, DOCK3, DYRK1A, E2F2, LPAR1, PHC2, EGR2, ENSA, ERG, ETS1, FAAH, PTK2B, BPTF, FOXO1, FLI1, FLT3, FPR3, ACKR1, GATA3, GC, GCKR, GGCX, GGT5, GLB1,
GLDC, GPR35, GPX4, GRB10, HABP2, HBB, HDLBP, HHEX, HIVEP1, HIVEP2, HLA-A, HLA-B, HLA-DRA, HMGB1, FOXA3, HNF4A, HSPA4, IRF8, IFNAR2, IL1R1, IL2RA, IL2RB, IL4R, IL5, IL5RA,
IL6, CXCR2, INPP5D, IRAK2, ITGA4, ITIH4, ITK, ITPKB, JAK1, JAK2, JUND, KIT, KRT2, LCP2, LEPR, LIMK2, LIPA, FADS1, LMO2, LPP, SMAD3, SMAD7, MAPT, MAX, MCL1,
MCM4, MAP3K5, MGAT5, MAP3K11, CD200, MPO, MTF1, NAP1L4, NCF4, NDUFS2, NFATC2, NFIC, NFKB1, NOS2, NPC1, NUCB2, TNFRSF11B, PAK2, PEX14, SERPINB13, PLAGL1, PLAUR, PLD1, PLEC, PLOD1,
POR, POU2AF1, POU2F2, PPARA, PPARG, PPP5C, PRKCI, MAPK4, PSMD3, PTEN, PTPN1, PTPN2, PTPN11, PTPRC, PTPRJ, PVT1, RAB5B, RAD51B, RAPSN, RARB, RASA2, RELA, RORA, RPN1, RRBP1,
ATXN1, ATXN2, CCL17, CCL24, CXCL6, SELL, SHC1, SLA, SLAMF1, SLC9A2, SLC12A2, SLC22A4, STAT4, STAT5B, STAT6, SUPT5H, TBX6, TBXAS1, TCEA2, TCF7, TFAP2B, TG, TLE3, TNFRSF1A, TNFRSF1B,
TNXB, TP53, TP53BP1, TPD52, TRAF3, TNFRSF4, VDR, CNBP, ZBTB16, USP7, BRD3, FOSL1, SYMPK, CHAF1B, GFI1B, NCK2, GPR65, PIK3R3, FAM193A, PDE8B, EIF4G3, VAMP8, S1PR4, CRADD, TNFRSF14,
SIGLEC5, TNFRSF10C, IL18RAP, IL36R, IL18R1, ZPR1, AP1G2, CACNA1H, SKAP2, P4HA2, MAP3K14, DOK2, USP8, EXO1, IL33R, S1PR2, KIF3B, GRAP2, FADS2, MAP4K4, ATG5, PIGL, ADAMTS4, CREB5, NCOR2,
IKBKE, SDC3, N4BP1, TBC1D5, MAML1, ELMO1, SEC16A, ZBTB40, P2RY14, NAALAD2, BCL2L11, SH2B3, ATP9A, RAD50, TRAP1, RCL1, MPHOSPH9, SF3A1, DLEU1, TNIP1, IKZF1, EMC8, PCGF3, ABCA7, PRG3,
ARIH2, VAV3, UBE2E3, IFITM2, RGS14, CD226, SLC12A7, RAI1, HBS1L, NEK6, HCP5, MALT1, RUNDC3A, RBPMS, TENT4A, ZPBP, WWP2, TBC1D8, GLMN, POLI, SP140, MGLL, IKZF3, IKZF2, MTF2,
ZNF652, ANKRD26, CHSY1, ATG14, SEC31A, ZNF365, RPH3A, SBNO2, PCNX1, SNRNP200, MYO16, ARHGAP26, SIPA1L3, ANKLE2, SEPTIN8, LARP4B, MDN1, GSE1, TBC1D1, PLCL2, SIK2, ZC3H7B, CLEC16A, ICOSLG, SIK3,
FBXO46, ABCB10, SPIDR, PIK3R5, PATZ1, MKRN2, CBLC, SLC7A11, BCL2L13, NSL1, PNKD, CCDC9, DCAF4, PTPN22, PELP1, FOXP1, SESN1, TMEM121B, DCPS, C11orf21, IL19, PDZRN4, SLC25A24, TBX21, EHD4,
EHD3, DELEC1, TXNDC11, PHF11, TUBD1, GPN3, RAPGEFL1, KLF3, IER5, GMIP, LIMA1, TRMT112, NCKIPSD, ZC3HC1, AZIN1, ASB2, SUFU, RAPGEF6, WWOX, SYT17, UBASH3A, RAB4B, OTULINL, RHOF, APBB1IP,
SCAND2P, LZTFL1, MKS1, PIGX, SLC35A5, ANO1, RESF1, RCBTB1, LRRC36, ACOXL, FBXW7, ELAC1, CHD7, ATF7IP, FIRRM, EXOC2, TRERF1, ARHGAP15, MYNN, ZC3HAV1, OTOR, EMSY, PRTFDC1, COQ8A, CD177,
LYRM1, SPC25, RHBDD2, COG6, BAHCC1, ARHGAP23, MARK4, EPS15L1, HIVEP3, BACH2, EEFSEC, THADA, MYO1G, ADGRL4, GIGYF1, ANAPC1, TNS3, MARCHF7, WNK1, CORO7, RHBDF2, ICE2, KLF3-AS1, C3orf52, WDR59,
PEAK1, NAA60, SCD5, SVEP1, TMEM156, PHC3, CCDC170, SPSB1, TRABD, CPEB4, GKAP1, ACAD10, NDFIP1, CMIP, HM13, VMP1, DOCK8, SBF2, SHARPIN, FAM234A, PCBD2, BLTP1, NLRC5, TCHP, NAA38,
HVCN1, ZNF577, BUD13, ADTRP, ZDHHC12, TOX2, NKD1, UNK, TMEM116, EXOC3L2, FER1L5, TADA2B, H2AZ2, TP53INP1, FNIP1, STX1B, RPLP0P2, GLCCI1, EFHC1, NLRP3, TNFRSF14-AS1, FBXO17, NOSTRIN, ALPK2, RASGRP4,
RMI2, MED12L, ANTXR2, JAML, SPPL3, CDYL2, MSI2, ZNF491, DCST2, TMEM182, CD200R1, WDR36, CCDC26, NDUFAF6, SESN3, PHETA1, ISM2, ZFP90, CARMIL2, ZNF785, CD300LF, CD300LG, ARK2N, ZNF420, PLB1,
RMDN2, BTLA, CCDC13, TTLL11, C11orf65, DGKH, SAMD15, ZFPM1, WBP2NL, DNAJB8, ADAMTS19, TET3, SPRED2, CCDC125, STOX1, JMJD1C, CCDC162P, ATXN7L1, LCLAT1, LINC01619, GCSAM, PRSS33, POC1B, EIF2S2P3, SBF2-AS1,
HECTD4, KANSL1, GSDMA, DNAJB8-AS1, LINC00877, KIF9-AS1, PPIL6, NSMCE2, EIF4E3, RAB37, UBAC2, LINC01089, LINC00299, IHO1, ZC3H12D, POTEA, CYP26C1, CCDC18, CATSPER3, USP50, NRROS, MEIOSIN, DIPK1A, ST20, EML6,
CASC15, SAMD12, VLDLR-AS1, PRKCQ-AS1, CARINH, GGNBP1, BDNF-AS, MIR4435-2HG, MIR3936HG, SLC7A11-AS1, TMEM232, ANKRD33B, FUT2BP, LINC02458, D2HGDH, MEIS1-AS3, JAZF1-AS1, MIR29B2CHG, RPL31P49, SPMIP7, CCDC18-AS1, CADM3-AS1, THAP9-AS1, APTR, ADD3-AS1,
PPP5D1P, KRABD1, LINC01127, SLFN12L, ST20-MTHFS, CORO7-PAM16, MIA-RAB4B, RAB4B-EGLN2, KIAA2012, HLX-AS1, LIPE-AS1, LINC01081, CRTC3-AS1, RUNDC3A-AS1, LINC02611, LINC01478, PRANCR, LINC01229, IL12A-AS1, CFAP97D2, PIK3IP1-DT, LINC02391, RERE-AS1, CHD1-DT, LINC01221,
LINC02356, LINC02341, LINC02323, BCL2L1-AS1, LINC02357, LINC02652, LINC02634, LINC02676, RNU6-1093P, NCF4-AS1

Disease: Eosinophil count procedure
UMLS: C0200638
